Organism: Mus musculus
Source: miEAA, miRTarBase mature

microRNAs (1):
mmu-miR-34c-5p

microRNA set: Nanos2
